Set: HP_ABNORMAL_CORNEAL_THICKNESS
Species: Homo sapiens
Database: MSigDB 2026.2.Hs, Human Phenotype Ontology
Description: Abnormal corneal thickness. An abnormal anteroposterior thickness of the cornea. [https://orcid.org/0000-0001-8727-6592]
Exact source: HP:0011486

Members (154):
ABCA12, ABCA4, AGBL5, AHI1, AHR, AIPL1, ALMS1, ALOX12B, ALOXE3, ANTXR1, AP1B1, ARHGEF18, ARL2BP, ARL3, ARL6, ASPRV1, BBS1, BBS2, BEST1, CA4, CABP4, CC2D2A, CDHR1, CEP290, CERKL,
CFAP20, CFAP418, CHRDL1, CHST6, CLN3, CLRN1, CNGA1, CNGB1, COL3A1, COQ8B, CRB1, CRX, CYP4F22, DCN, DDR2, DHDDS, DHX38, EMILIN1, EYS, FAM161A, FGF10, FGFR2, FGFR3, FSCN2, FSD1L,
GDF6, GLI3, GNB5, GUCA1B, GUCY2D, HGSNAT, HKDC1, HRAS, IDH3A, IDH3B, IFT140, IFT172, IFT43, IFT88, IMPDH1, IMPG1, IMPG2, IQCB1, ITPR1, KCNJ13, KERA, KIAA1549, KIZ, KLHL7, LCA5,
LIPN, LMX1B, LRAT, LRRC8C, MAK, MERTK, MIR184, NEK2, NIPAL4, NMNAT1, NR2E3, NR2F1, NRAS, NRL, OFD1, OTX2, PCARE, PCYT1A, PDE6A, PDE6B, PDE6G, PIEZO2, PLOD1, POMGNT1, PRCD,
PRDM5, PROM1, PRPF3, PRPF31, PRPF4, PRPF6, PRPF8, PRPH2, RBP3, RD3, RDH12, REEP6, RGR, RHO, RLBP1, RNU4-2, RNU6-1, RNU6-2, RNU6-8, RNU6-9, ROM1, RP1, RP1L1, RP2, RP9,
RPE65, RPGR, RPGRIP1, SAG, SAXO6, SCAPER, SDR9C7, SEMA4A, SLC2A10, SLC4A11, SLC7A14, SNRNP200, SPATA7, SULT2B1, TGM1, TMEM216, TOPORS, TTC8, TUB, TUBA3D, TUBB4B, TULP1, USH2A, USP45, VSX1,
ZEB1, ZNF408, ZNF469, ZNF513
